Set: Primary Cutaneous Mucinous Carcinoma
Species: Homo sapiens
Database: Harmonizome dataset DisGeNET Gene-Disease Associations
Link: https://www.disgenet.org/browser/0/1/0/C1879641
Set type: disease
Association: gene-disease associations curated from genetic association studies
Measurement: genetic association by data aggregation from genome-wide association and other genetic association studies

Genes (8):
ESR1, MOK, PIP, OCLN, AR, PLIN2, PGR, MYB
